Organism: Homo sapiens
Source: Harmonizome dataset Pathway Commons Protein-Protein Interactions
Set type: interacting protein
Association: protein-protein associations from low-throughput or high-throughput protein-protein interaction data
Measurement: association by data aggregation

Genes (17):
UBE2E1 LRIF1 COPS6 IGSF21 BANF1 XRCC6 IL36RN RIF1 SMAD3 KRT10 JPH1 APP SRY EEF1A1 AGL A2M PTPRC

Gene set: PAEP
progestagen-associated endometrial protein. This gene is a member of the kernel lipocalin superfamily whose members share relatively low sequence similarity but have highly conserved exon/intron structure and three-dimensional protein folding. Most lipocalins are clustered on the long arm of chromosome 9. The encoded glycoprotein has been previously referred to as pregnancy-associated endometrial alpha-2-globulin, placental protein 14, and glycodelin, but has been officially named progestagen-associated endometrial protein. Three distinct forms, with identical protein backbones but different glycosylation profiles, are found in amniotic fluid, follicular fluid and seminal plasma of the reproductive system. These glycoproteins have distinct and essential roles in regulating a uterine environment suitable for pregnancy and in the timing and occurrence of the appropriate sequence of events in the fertilization process. A number of alternatively spliced transcript variants have been observed at this locus, but the full-length nature of only two, each encoding the same protein, has been determined. [provided by RefSeq, Jul 2008] (NCBI Entrez Gene Database, 5047)
Link: http://www.ncbi.nlm.nih.gov/gene/5047
